# plant-type cell wall modification

Organism: Arabidopsis thaliana
Source: Gene Ontology annotations
Aspect: biological process
Evidence codes: IBA biological aspect of ancestor; IDA direct assay; IEA electronic annotation; IGI genetic interaction; IMP mutant phenotype; ISS sequence or structural similarity; TAS traceable author statement

The series of events leading to chemical and structural alterations of an existing cellulose and pectin-containing cell wall that can result in loosening, increased extensibility or disassembly. An example of this is found in Arabidopsis thaliana.

Genes annotated directly (20):
- LUH (LEUNIG-like protein): acts upstream of or within, IMP PMID:11706181 | involved in, IMP PMID:11706181
- AT5G06700 (trichome birefringence-like protein (DUF828)): acts upstream of or within, IMP PMID:20388664
- AT1G27930 (glucuronoxylan 4-O-methyltransferase-like protein (DUF579)): acts upstream of or within, IMP PMID:31245760 | involved in, IEA
- AT5G14650 (Pectin lyase-like superfamily protein): acts upstream of or within, IDA PMID:32215973
- AT4G28370 (RING/U-box superfamily protein): acts upstream of or within, IMP PMID:23482858
- SLP2: acts upstream of or within, TAS PMID:12702015
- PIP5K5 (phosphatidylinositol- 4-phosphate 5-kinase 5): acts upstream of or within, IMP PMID:19060112 | involved in, IEA
- TBL3 (trichome birefringence-like protein (DUF828)): acts upstream of or within, IMP PMID:20388664
- PIP5K4 (phosphatidyl inositol monophosphate 5 kinase 4): acts upstream of or within, IMP PMID:19060112 | involved in, IEA
- AT1G67330 (glucuronoxylan 4-O-methyltransferase-like protein (DUF579)): acts upstream of or within, IGI with AT1G27930 PMID:31245760 | involved in, IEA
- AT2G47670 (Plant invertase/pectin methylesterase inhibitor superfamily protein): acts upstream of or within, IMP PMID:30555001 | involved in, IBA
- TBL37 (TRICHOME BIREFRINGENCE-LIKE 37): acts upstream of or within, IMP PMID:32732351
- AT5G62360 (Plant invertase/pectin methylesterase inhibitor superfamily protein): acts upstream of or within, IMP PMID:29407551 | involved in, IBA
- AT3G50990 (Peroxidase superfamily protein): acts upstream of or within, IMP PMID:30555001
- PG2 (polygalacturonase 2): acts upstream of or within, IMP PMID:26106400 | involved in, IBA
- ANL2 (Homeobox-leucine zipper family protein / lipid-binding START domain-containing protein): acts upstream of or within, IMP PMID:26720211
- MUM2 (Glycosyl hydrolase family 35 protein): acts upstream of or within, IMP PMID:11706181 | involved in, IBA
- EPR1: acts upstream of or within, TAS PMID:10972890
- AT2G20650 (RING/U-box superfamily protein): acts upstream of or within, ISS PMID:23482858
- AT5G66240 (Transducin/WD40 repeat-like superfamily protein): acts upstream of or within, IMP PMID:26940493

Genes annotated directly: involved in, IBA (49):
BGAL1, AT4G25260, AT4G00872, BGAL8, AT3G36659, BGAL9, AT2G01610, AT5G46980, AT1G56100, BGAL2, BGAL3, BGAL11, C/VIF1, AT3G05741, AT2G31425, C/VIF2, AT2G16730, AT2G04060, BGAL15, PME1, BGAL10, AT1G14890, AT5G46990, AT1G62760, AT3G12880,
BGAL12, AT3G47380, BGAL16, AT1G70720, UNE11, AT5G51520, AT1G54620, BGAL14, AT3G17152, AT4G15750, BGAL5, AT1G62770, AT2G47340, BGAL7, AT5G62340, BGAL4, AT3G17225, AT4G25250, AT3G62820, AT5G20740, JP630, AT5G62350, AT3G17130, AT5G38610

Further genes annotated to more specific terms (48):
- ADPG1 (Pectin lyase-like superfamily protein)
- AT1G48100 (Pectin lyase-like superfamily protein)
- AT3G12977 (NAC (No Apical Meristem) domain transcriptional regulator superfamily protein)
- EXLA1 (expansin-like A1)
- EXLA2 (expansin-like A2)
- EXLA3 (expansin-like A3)
- EXLB1 (expansin-like B1)
- EXP26 (expansin-A25 protein)
- EXP3 (Barwin-like endoglucanases superfamily protein)
- EXPA1 (expansin A1)
- EXPA10 (expansin A10)
- EXPA11 (expansin 11)
- EXPA12 (expansin 12)
- EXPA13 (expansin A13)
- EXPA14 (expansin A14)
- EXPA15 (expansin A15)
- EXPA16 (expansin A16)
- EXPA17 (expansin A17)
- EXPA18 (expansin A18)
- EXPA2 (expansin A2)
- EXPA20 (expansin A20)
- EXPA21 (expansin A21)
- EXPA22 (expansin A22)
- EXPA23 (expansin A23)
- EXPA24 (expansin A24)
- EXPA25 (expansin A25)
- EXPA4 (expansin A4)
- EXPA5 (expansin A5)
- EXPA6 (expansin A6)
- EXPA7 (expansin A7)
- EXPA8 (expansin A8)
- EXPA9 (expansin A9)
- EXPB1 (expansin B1)
- EXPB2 (expansin B2)
- EXPB3 (expansin B3)
- EXPB4 (expansin B4)
- EXPB5 (expansin B5)
- EXPB6 (beta expansin 6)
- GASA6 (Gibberellin-regulated family protein)
- GH9B18 (glycosyl hydrolase 9B18)
- HDG11 (homeodomain GLABROUS 11)
- KOB1 (elongation defective 1 protein / ELD1 protein)
- MAN7 (Glycosyl hydrolase superfamily protein)
- NAC025 (NAC domain containing protein 25)
- PGAZAT (polygalacturonase ADPG2-like protein)
- QRT2 (Pectin lyase-like superfamily protein)
- XTH24 (xyloglucan endotransglucosylase/hydrolase 24)
- XTH33 (xyloglucan:xyloglucosyl transferase 33)

Identifier: GO:0009827
Synonyms: cellulose and pectin-containing cell wall modification
Parent terms: is a plant-type cell wall organization; is a cell wall modification
Child terms with annotated genes: plant-type cell wall loosening (39); cell wall modification involved in abscission (3); plant-type cell wall modification involved in multidimensional cell growth (8)
